Gene set: regulation of neutrophil migration
Species: Homo sapiens
Database: Harmonizome dataset GO Biological Process Annotations 2015
Description: Any process that modulates the frequency, rate or extent of neutrophil migration. (Gene Ontology, GO_1902622)
Link: http://amigo.geneontology.org/amigo/term/GO:1902622
Set type: biological process

Genes (26):
ADAM8 C1QBP C3AR1 C5AR2 CAMK1D CCL19 CCL21 CCR7 CD74 CXCL8 CXCR2 EDN1 EDNRA IL23A JAM3 LBP MPP1 NCKAP1L NOD2 OLFM4 RAC1 RAC2 SLIT2 THBS4 TIRAP
XCL1
